cellular response to forskolin (GO:1904322)
Homo sapiens, miEAA, GO Annotations indirect mature

microRNAs (276):
hsa-let-7a-3p, hsa-let-7a-5p, hsa-let-7b-3p, hsa-let-7b-5p, hsa-let-7c-5p, hsa-let-7d-5p, hsa-let-7e-5p, hsa-let-7f-1-3p, hsa-let-7f-2-3p, hsa-let-7f-5p, hsa-let-7g-5p, hsa-let-7i-5p, hsa-miR-1-3p, hsa-miR-101-3p, hsa-miR-103a-3p, hsa-miR-106a-5p, hsa-miR-106b-5p, hsa-miR-10a-5p, hsa-miR-10b-5p, hsa-miR-1183, hsa-miR-1185-1-3p, hsa-miR-1185-2-3p, hsa-miR-1197, hsa-miR-122-5p, hsa-miR-1224-3p,
hsa-miR-1224-5p, hsa-miR-1226-5p, hsa-miR-1227-3p, hsa-miR-1228-3p, hsa-miR-1233-5p, hsa-miR-124-3p, hsa-miR-1249-5p, hsa-miR-1258, hsa-miR-1273h-5p, hsa-miR-1277-5p, hsa-miR-1296-5p, hsa-miR-1301-3p, hsa-miR-130b-3p, hsa-miR-132-3p, hsa-miR-143-5p, hsa-miR-144-3p, hsa-miR-145-5p, hsa-miR-146a-3p, hsa-miR-146b-5p, hsa-miR-149-3p, hsa-miR-150-5p, hsa-miR-16-1-3p, hsa-miR-17-5p, hsa-miR-181a-5p, hsa-miR-181b-5p,
hsa-miR-182-5p, hsa-miR-1827, hsa-miR-186-5p, hsa-miR-190a-3p, hsa-miR-1910-3p, hsa-miR-1914-3p, hsa-miR-19b-3p, hsa-miR-200b-3p, hsa-miR-203a-3p, hsa-miR-204-5p, hsa-miR-205-5p, hsa-miR-20a-5p, hsa-miR-20b-5p, hsa-miR-211-5p, hsa-miR-2114-3p, hsa-miR-212-3p, hsa-miR-214-5p, hsa-miR-215-3p, hsa-miR-223-3p, hsa-miR-2467-3p, hsa-miR-2467-5p, hsa-miR-26a-5p, hsa-miR-27b-3p, hsa-miR-297, hsa-miR-29a-3p,
hsa-miR-300, hsa-miR-302a-3p, hsa-miR-302b-3p, hsa-miR-302c-3p, hsa-miR-302d-3p, hsa-miR-302e, hsa-miR-30b-3p, hsa-miR-30c-1-3p, hsa-miR-30c-2-3p, hsa-miR-3117-3p, hsa-miR-3122, hsa-miR-3135b, hsa-miR-3145-5p, hsa-miR-3152-5p, hsa-miR-3183, hsa-miR-3184-5p, hsa-miR-3190-3p, hsa-miR-3192-5p, hsa-miR-320a-3p, hsa-miR-320c, hsa-miR-320d, hsa-miR-329-3p, hsa-miR-331-3p, hsa-miR-335-5p, hsa-miR-339-5p,
hsa-miR-33b-5p, hsa-miR-34b-3p, hsa-miR-34b-5p, hsa-miR-3606-3p, hsa-miR-3612, hsa-miR-3614-5p, hsa-miR-3616-3p, hsa-miR-362-3p, hsa-miR-363-3p, hsa-miR-3652, hsa-miR-3689a-3p, hsa-miR-3689b-3p, hsa-miR-3689c, hsa-miR-372-3p, hsa-miR-373-3p, hsa-miR-376a-5p, hsa-miR-377-5p, hsa-miR-381-3p, hsa-miR-383-3p, hsa-miR-383-5p, hsa-miR-3911, hsa-miR-3913-5p, hsa-miR-3922-5p, hsa-miR-3924, hsa-miR-3927-3p,
hsa-miR-3941, hsa-miR-409-5p, hsa-miR-423-3p, hsa-miR-423-5p, hsa-miR-4252, hsa-miR-4257, hsa-miR-4263, hsa-miR-4284, hsa-miR-4287, hsa-miR-4318, hsa-miR-433-3p, hsa-miR-4421, hsa-miR-4430, hsa-miR-4438, hsa-miR-4451, hsa-miR-4458, hsa-miR-4500, hsa-miR-450a-1-3p, hsa-miR-4537, hsa-miR-4539, hsa-miR-455-3p, hsa-miR-4643, hsa-miR-4645-3p, hsa-miR-466, hsa-miR-4666a-3p,
hsa-miR-4672, hsa-miR-4680-5p, hsa-miR-4684-5p, hsa-miR-4685-3p, hsa-miR-4699-5p, hsa-miR-4714-5p, hsa-miR-4715-5p, hsa-miR-4717-5p, hsa-miR-4719, hsa-miR-4723-3p, hsa-miR-4728-5p, hsa-miR-4731-5p, hsa-miR-4735-5p, hsa-miR-4753-5p, hsa-miR-4760-3p, hsa-miR-4760-5p, hsa-miR-4761-5p, hsa-miR-4774-3p, hsa-miR-4775, hsa-miR-4789-3p, hsa-miR-4789-5p, hsa-miR-483-3p, hsa-miR-494-3p, hsa-miR-500b-3p, hsa-miR-5011-5p,
hsa-miR-504-3p, hsa-miR-5089-3p, hsa-miR-5089-5p, hsa-miR-509-3p, hsa-miR-512-3p, hsa-miR-513a-3p, hsa-miR-513c-3p, hsa-miR-5194, hsa-miR-519d-3p, hsa-miR-519d-5p, hsa-miR-520a-3p, hsa-miR-520b-3p, hsa-miR-520c-3p, hsa-miR-520d-3p, hsa-miR-520e-3p, hsa-miR-520g-3p, hsa-miR-520h, hsa-miR-526b-3p, hsa-miR-526b-5p, hsa-miR-545-5p, hsa-miR-548c-3p, hsa-miR-548e-5p, hsa-miR-550b-2-5p, hsa-miR-5589-5p, hsa-miR-567,
hsa-miR-5696, hsa-miR-5698, hsa-miR-5699-3p, hsa-miR-576-5p, hsa-miR-578, hsa-miR-579-3p, hsa-miR-582-5p, hsa-miR-593-3p, hsa-miR-593-5p, hsa-miR-603, hsa-miR-6086, hsa-miR-619-5p, hsa-miR-625-5p, hsa-miR-647, hsa-miR-6499-3p, hsa-miR-650, hsa-miR-6500-3p, hsa-miR-6504-3p, hsa-miR-6506-5p, hsa-miR-6511a-5p, hsa-miR-6513-5p, hsa-miR-6514-3p, hsa-miR-6515-5p, hsa-miR-6516-5p, hsa-miR-656-3p,
hsa-miR-661, hsa-miR-664a-3p, hsa-miR-664b-3p, hsa-miR-665, hsa-miR-6732-3p, hsa-miR-6734-5p, hsa-miR-6738-5p, hsa-miR-676-5p, hsa-miR-6769b-3p, hsa-miR-6773-3p, hsa-miR-6778-5p, hsa-miR-6779-5p, hsa-miR-6780a-5p, hsa-miR-6785-5p, hsa-miR-6788-5p, hsa-miR-6797-5p, hsa-miR-6799-5p, hsa-miR-6807-5p, hsa-miR-6811-3p, hsa-miR-6818-3p, hsa-miR-6823-3p, hsa-miR-6831-5p, hsa-miR-6832-3p, hsa-miR-6833-5p, hsa-miR-6834-5p,
hsa-miR-6835-3p, hsa-miR-6840-3p, hsa-miR-6842-3p, hsa-miR-6868-3p, hsa-miR-6879-3p, hsa-miR-6883-5p, hsa-miR-6885-3p, hsa-miR-6890-3p, hsa-miR-6895-3p, hsa-miR-7106-5p, hsa-miR-7111-3p, hsa-miR-7114-5p, hsa-miR-7151-3p, hsa-miR-718, hsa-miR-7847-3p, hsa-miR-7977, hsa-miR-8061, hsa-miR-8485, hsa-miR-877-5p, hsa-miR-887-5p, hsa-miR-9-3p, hsa-miR-9-5p, hsa-miR-93-5p, hsa-miR-96-5p, hsa-miR-98-3p,
hsa-miR-98-5p
